Organism: Homo sapiens
Source: miEAA, GO Annotations indirect mature

microRNAs (73):
hsa-miR-3679-3p, hsa-miR-631, hsa-miR-5088-5p, hsa-miR-145-5p, hsa-let-7b-3p, hsa-miR-199a-5p, hsa-miR-200a-3p, hsa-miR-548ah-3p, hsa-miR-422a, hsa-miR-520h, hsa-miR-3661, hsa-miR-148a-3p, hsa-miR-214-3p, hsa-miR-378d, hsa-miR-215-5p, hsa-miR-378i, hsa-miR-1-3p, hsa-miR-25-3p, hsa-miR-4301, hsa-miR-548aq-3p, hsa-miR-510-3p, hsa-miR-98-3p, hsa-miR-378e, hsa-miR-218-5p, hsa-miR-381-3p,
hsa-miR-1225-5p, hsa-miR-548aj-3p, hsa-miR-335-5p, hsa-let-7a-3p, hsa-miR-29b-3p, hsa-miR-378a-3p, hsa-miR-193a-3p, hsa-miR-4666a-3p, hsa-miR-153-5p, hsa-miR-484, hsa-miR-8058, hsa-miR-7849-3p, hsa-miR-137-3p, hsa-miR-378h, hsa-miR-6832-3p, hsa-miR-548am-3p, hsa-miR-548ac, hsa-miR-23b-5p, hsa-miR-3973, hsa-miR-192-5p, hsa-miR-5009-5p, hsa-miR-5681a, hsa-miR-3690, hsa-miR-4286, hsa-miR-548d-3p,
hsa-miR-548x-3p, hsa-miR-548bb-3p, hsa-miR-7844-5p, hsa-miR-548h-3p, hsa-miR-141-3p, hsa-miR-3662, hsa-miR-4446-5p, hsa-miR-548j-3p, hsa-miR-361-3p, hsa-miR-548ae-3p, hsa-miR-6826-3p, hsa-miR-619-3p, hsa-let-7f-1-3p, hsa-miR-300, hsa-miR-21-5p, hsa-miR-23a-5p, hsa-miR-378c, hsa-miR-520g-3p, hsa-miR-375-3p, hsa-miR-548z, hsa-miR-378b, hsa-miR-378f, hsa-miR-142-5p

microRNA set: negative regulation of alkaline phosphatase activity (GO:0010693)
